Organism: Bos taurus
Source: Gene Ontology annotations
Aspect: biological process
Evidence codes: IBA biological aspect of ancestor; IEA electronic annotation; ISS sequence or structural similarity

Genes annotated directly (3):
- SLC39A14 (solute carrier family 39 member 14): involved in, ISS; IBA
- SLC39A8 (solute carrier family 39 member 8): involved in, IBA; IEA
- SLC39A12 (solute carrier family 39 member 12): involved in, ISS; IBA

Genes annotated directly: involved in, IBA (6):
- SLC39A11 (solute carrier family 39 member 11)
- SLC39A6 (solute carrier family 39 member 6)
- SLC39A4 (solute carrier family 39 member 4)
- SLC39A3 (solute carrier family 39 member 3)
- SLC39A1 (solute carrier family 39 member 1)
- SLC39A2 (solute carrier family 39 member 2)

GO term: zinc ion import across plasma membrane
The directed movement of zinc(2+) ions from outside of a cell, across the plasma membrane and into the cytosol.
Identifier: GO:0071578
Synonyms: zinc II ion plasma membrane import; zinc II ion transmembrane import; zinc import; zinc ion import into cell; zinc uptake
Parent terms: is a zinc ion transmembrane transport; is a inorganic cation import across plasma membrane
